# congenital disorder of glycosylation type IIz

Organism: Rattus norvegicus
Source: Alliance of Genome Resources disease annotations
Evidence codes: IEA electronic annotation

A congenital disorder of glycosylation type II that is characterized by poor overall growth, severe global developmental delay, seizures, contractures, hypotonia, spasticity, and brain imaging abnormalities and that has material basis in homozygous mutation in the CAMLG gene on chromosome 5q23.

Associated genes (1):
- Camlg (calcium modulating ligand): implicated via orthology, IEA based on CAMLG (Hsa)

Identifier: DOID:0051053
Synonyms: CDG2Z; CDG IIz; CDGIIZ
Parent terms: is a congenital disorder of glycosylation type II; is a autosomal recessive disease
